microtubule motor activity
Caenorhabditis elegans, Gene Ontology annotations

A motor activity that generates movement along a microtubule, driven by ATP hydrolysis.

Identifier: GO:0003777
Synonyms: ATP-dependent microtubule motor activity
Parent terms: is a cytoskeletal motor activity; is a polypeptide conformation or assembly isomerase activity; is a ATP-dependent activity
Child terms with annotated genes: minus-end-directed microtubule motor activity (4); plus-end-directed microtubule motor activity (5)
Aspect: molecular function
Evidence codes: IBA biological aspect of ancestor; IDA direct assay; IEA electronic annotation; ISS sequence or structural similarity

Genes annotated directly (5):
- klp-11 (Kinesin-like protein): enables, IDA PMID:17000880; IEA; IBA
- che-3 (Cytoplasmic dynein 2 heavy chain 1): enables, ISS PMID:10790327
- klp-20 (Kinesin-like protein klp-20): enables, IDA PMID:17000880; IEA; IBA
- kap-1 (Kinesin-associated protein): contributes to, IDA PMID:17000880
- osm-3 (Osmotic avoidance abnormal protein 3): enables, IDA PMID:17000880; IEA

Genes annotated directly: enables, IEA (6):
bmk-1, klp-17, klp-3, unc-104, unc-116, vab-8

Genes annotated directly: enables, IEA; IBA (9):
klp-18 klp-4 klp-13 klp-15 klp-12 klp-6 zen-4 klp-7 klp-19

Further genes annotated to more specific terms (2):
dhc-3, dhc-1
